Organism: Homo sapiens
Source: Enrichr library GO Biological Process 2026
Set type: genes annotated to a Gene Ontology biological process
Resource: http://www.geneontology.org/

Genes (20):
AKT3 ANXA1 CIB1 FGF2 FGFBP1 FOXC2 GATA2 GREM1 HDAC7 HDAC9 HMOX1 JCAD KDR NUS1 PIK3C2A PTGS2 RHOJ SRPX2 TGFBR3 VEGFA

Gene set: Positive Regulation of Cell Migration Involved in Sprouting Angiogenesis (GO:0090050)
